microRNA set: PPA2
Species: Homo sapiens
Database: miEAA, NPInter mature

microRNAs (3):
- hsa-miR-96-5p
- hsa-miR-326
- hsa-miR-330-3p
